# Alprenolol Action Pathway

Organism: Rattus norvegicus
Source: SMPDB, Enrichment Map gene sets
Note: members projected from human orthologs

Genes (39):
Abcc8 Abcc9 Adrb1 Atp1a1 Atp1a2 Atp1a3 Atp1a4 Atp1b1 Atp1b2 Atp1b3 Atp2a2 Cacna1c Cacna1g Cacna1h Cacna2d2 Cacnb1 Chrm2 Dlg1 Fxyd2 Hcn4 Kcna5 Kcnd3 Kcne1 Kcne2 Kcnh2
Kcnj11 Kcnj2 Kcnj3 Kcnj4 Kcnj5 Kcnj8 Kcnk1 Kcnq1 Prkaca Scn5a Slc8a1 Snta1 Sntb1 Tpm2

Identifier: SMP0000297
